Gait, Frontal
Homo sapiens, DisGeNET, curated associations

UMLS: C0751831
Class: Finding

Associated genes (4):
- L1CAM (L1 cell adhesion molecule): score 0.30; CTD; 1 papers
- SOD1 (superoxide dismutase 1): score 0.30; CTD; 1 papers
- MSL3 (MSL complex subunit 3): score 0.30; CTD; 1 papers
- TTC19 (tetratricopeptide repeat domain 19): score 0.30; CTD; 1 papers
